regulation of mitotic cell cycle phase transition
Gallus gallus, Gene Ontology annotations

Any process that modulates the frequency, rate or extent of mitotic cell cycle phase transition.

Identifier: GO:1901990
Synonyms: mitotic cell cycle control
Parent terms: is a regulation of mitotic cell cycle; is a regulation of cell cycle phase transition
Regulates: regulates mitotic cell cycle phase transition
Child terms with annotated genes: regulation of exit from mitosis (5); regulation of G2/M transition of mitotic cell cycle (62); regulation of mitotic metaphase/anaphase transition (42); negative regulation of mitotic cell cycle phase transition (98); positive regulation of mitotic cell cycle phase transition (43); regulation of G1/S transition of mitotic cell cycle (67)
Aspect: biological process
Evidence codes: IEA electronic annotation

Genes annotated directly: involved in, IEA (7):
TFAP4, ERCC3, XPC, MAD1L1, CDKN1B, NEK11, DDB1

Further genes annotated to more specific terms (164):
CDC73, RINT1, NDC80, INHBA, ANAPC4, APPL2, FHL1, CCNH, PPP2CA, UIMC1, RB1, INTS3, PSME1, MARK3, RBL2, DONSON, CDK5RAP3, VPS4B, AMBRA1, CCND2, RIOK2, PDIK1L, FGF10, CDK5RAP2, CDKN1C,
CCND1, GPR132, SDE2, PLK3, ATM, DCUN1D3, DYNC1LI1, XRCC3, GEN1, ZFP36L2, CDC23, RAD21, BRE, LSM11, ATR, CDKN1A, PABIR1, TAOK3, MNAT1, PLK1, CENPE, CRLF3, CDC25A, BRCC3, E2F7,
LOC426385, CHFR, STOX1, PLCB1, KLHL22, TEX14, LSM10, USP44, CDK7, KLHL18, ZNF830, RBL1, GSG2, EIF4G1, SKA3, VPS4A, NPM2, RRM2, WAC, FAM107A, RFWD3, ZW10, CDK1, MYO16, INO80,
CCNE1, FZR1, LCMT1, NBN, RAB11A, ZWILCH, MIIP, ZNF207, MTBP, CDC14A, TPR, KMT2E, ABRAXAS1, PSME3, CDK2AP2, MRE11, FBXO31, MAD2L1, STK35, GPNMB, CDC6, WEE1, CENPJ, RPA2, ANAPC5,
HECW2, AVEN, RAD17, PTPN6, ADAMTS1, CUL3, BUB1B, A0A8V0YHD2, CHMP4C, ANAPC7, RRM2B, CDKN2B, PRKDC, DACT1, DLG1, FBXO5, NABP2, TAOK1, PMS2, ZFYVE19, BLM, PINX1, APC, ATVR1, RRM1,
CLSPN, SPDL1, CDC14B, MRNIP, TOPBP1, RGCC, TTK, KNTC1, TRIP13, RDX, TICRR, CCND3, RPS27L, RPTOR, NSMCE2, CDC16, RAD51B, STIL, MBTPS1, PTEN, CENPF, ANKRD17, PRPF4B, NABP1, KIF14,
MAD2L1BP, SASS6, ADAM17, NEK6, CPSF3, BRCA1, BUB1, RCC2, BRD7, MSH6, CHEK1, HUS1, GLTSCR2, DTL
